# embryonic arrest during gastrulation

Organism: Caenorhabditis elegans
Source: WormBase phenotype annotations

Cessation of development during the gastrulation stage of embryonic development. In C. elegans, gastrulation occurs 100-290 minutes after first cleavage at 20 degrees Centigrade when the embryo develops from 28 cells to 421 cells (during the proliferating embryo life stage).

Genes whose perturbation gives this phenotype (2):
- mbk-2 (Dual specificity tyrosine-phosphorylation-regulated kinase mbk-2): (RNAi) WBPaper00056424
- plrg-1 (Pleiotropic regulator 1): (RNAi) WBPaper00056424

Identifier: WBPhenotype:0002570
Parent terms: is a embryonic arrest
